regulation of protein neddylation (GO:2000434)
Rattus norvegicus, miEAA, GO Annotations indirect mature

microRNAs (2):
rno-miR-206-3p, rno-miR-433-3p
